Organism: Homo sapiens
Source: singleCellBase
Tissue: NA

Markers, PMID 31348891 (33):
- PTAFR (platelet activating factor receptor)
- TESC (tescalcin)
- NTRK2 (neurotrophic receptor tyrosine kinase 2)
- AC026471.6
- RNF207 (ring finger protein 207)
- NPB (neuropeptide B)
- SPIB (Spi-B transcription factor)
- MIA (MIA SH3 domain containing)
- TNFRSF11B (TNF receptor superfamily member 11b)
- CSRP2 (cysteine and glycine rich protein 2)
- MSLN (mesothelin)
- SERPINF2 (serpin family F member 2)
- SDR16C5 (short chain dehydrogenase/reductase family 16C member 5)
- SLC2A6 (solute carrier family 2 member 6)
- AKR1C2 (aldo-keto reductase family 1 member C2)
- POLD1 (DNA polymerase delta 1, catalytic subunit)
- KCNE2 (potassium voltage-gated channel subfamily E regulatory subunit 2)
- ATP11B (ATPase phospholipid transporting 11B (putative))
- GJB3 (gap junction protein beta 3)
- PTGS1 (prostaglandin-endoperoxide synthase 1)
- TNFAIP2 (TNF alpha induced protein 2)
- ALDOB (aldolase, fructose-bisphosphate B)
- NOXO1 (NADPH oxidase organizer 1)
- SOX8 (SRY-box transcription factor 8)
- CTSE (cathepsin E)
- UBD (ubiquitin like modifier D)
- TNFRSF11A (TNF receptor superfamily member 11a)
- SPINK5 (serine peptidase inhibitor Kazal type 5)
- SDC4 (syndecan 4)
- HS3ST1 (heparan sulfate-glucosamine 3-sulfotransferase 1)
- RP11-161M6.2
- CCL23 (C-C motif chemokine ligand 23)
- CCL20 (C-C motif chemokine ligand 20)

Cell type: M cells, NA
Papers: Intra-and Inter-cellular Rewiring of Human Colon during Uicerative Colitis
